# ZFP62 (ZFP62 zinc finger protein)

Organism: Homo sapiens
Source: ChIP-Atlas target genes
Method: ChIP-seq peaks within 1 kb of the transcription start site, averaged over public experiments; at most 1,000 genes are listed

Genes ranked by mean peak score (353):
MTRNR2L2, MTRNR2L8, UCKL1, TCEA2, ST3GAL2, TBX6, KBTBD7, BANP, C19orf53, ZNF337, POLR3E, KBTBD6, CCP110, PANK4, CHMP4B, WDR74, TARBP2, STAU1, SLC35E2A, IFRD2, PRMT5, BIRC5, USP48, CAPN10, GSPT1,
SSNA1, ANAPC2, UNK, SMARCAL1, STX16, BOD1, SCAF1, WBP2, DGCR8, CCDC90B, PPRC1, DYNC1I2, ZSCAN22, INVS, ERP44, PRCC, CALCOCO1, PHF12, CDK5RAP1, NUP153, CLEC16A, PPP1R12C, NUDCD1, ZGPAT, ARFRP1,
QTRT2, CCDC191, AHCTF1, KNL1, ILF2, FBXO31, RIC8B, SCRIB, STK25, NPRL2, CYB561D2, PTCD3, POLR1A, NUDT13, SMPD3, ZNF140, HMGN4, MMACHC, MED15, CCDC163, FEM1A, PSMD3, TSNAXIP1, RANBP10, IFTAP,
LDAH, HIRIP3, DDX23, FASTKD1, LUC7L, HSPH1, RTEL1, RAB29, NOP9, DHRS1, BRMS1L, TIMM21, GTF2H4, FBXO15, MPI, RPGRIP1L, FTO, TMEM115, RPIA, CWC25, WDPCP, MDH1, HIKESHI, TFEB, IDH3B,
SCNM1, LYSMD1, HEATR5A, MRPL24, DERL1, UBQLN4, LAMTOR2, NDUFS3, KBTBD4, TSSC4, SLC7A6OS, PRMT7, TRMT61B, NAPB, INTS9, HMBOX1, ZNF721, PIGG, CALR3, C19orf44, ZNF165, PEMT, RALBP1, UBR4, ATP5MF-PTCD1,
ATP5MF, PNPLA6, AHCYL2, MICOS13, HSD11B1L, ADPGK, FBXL19, DUS3L, TOP3B, TFPT, PRPF31, COPS8, CCNT2, IQCH, AAGAB, UBE2V1, PES1, ZNF605, LTA4H, H4C12, VKORC1, POLG, PARK7, NCOA7, GTF3C3,
STK16, GLB1L, CTDP1, TTC33, PUS3, DDX25, SNAPC3, SYT5, IQSEC3, TBL3, SLC35B4, RANBP2, LUC7L2, FMC1-LUC7L2, FMC1, CCAR2, VCPIP1, NOP14, GRK4, C8orf44-SGK3, XKR7, NDUFS7, NDUFAF5, NCAPH2, LMF2,
ESF1, ZNF444, FANCD2, DSTYK, ZNF354A, RRM1, RABGGTA, DHRS4L2, ARL8B, NTAN1, DFFA, BDP1, IPO4, ZNF184, RAB1A, PCYOX1, MRPL44, EIF2D, TOR2A, NME1-NME2, NME1, RNF166, CTU2, TRAK2, THOC3,
STRADB, LETM1, ADARB1, TMEM186, PMM2, MED23, CCDC107, HSPA13, ZW10, TACO1, CRBN, CCDC59, TRAPPC3, TMEM230, PA2G4, MITD1, SETMAR, PIGU, AASDH, ZNRD2, WNK1, MED11, COPS7B, H1-4, OSCAR,
NEDD8-MDP1, NEDD8, NDUFA3, IRF9, GMPR2, AHCY, TOB1, THADA, SRSF6, NCOA3, PCNA, NPAS4, H4C8, GOT2, CFAP410, USP36, SERBP1, ORMDL3, ING3, AMMECR1L, TMTC3, CEP290, CCDC146, ZNF570, ZNF569,
ULK4, DPP9, DDX19A, RALGAPA1, LRRC59, CEP128, C12orf43, ATP5PO, ZNF268, TOR1AIP1, POLDIP3, PET117, KAT14, H1-2, TXNDC9, SF3B5, H4C15, H4C14, EIF5B, DUS2, DDX28, VPS50, SMG1, RABAC1, MTIF2,
HEPACAM2, KCTD5, TIA1, FUS, AAR2, PPIL4, CTU1, NOC4L, DDX51, MRPL21, IGHMBP2, SCFD1, N4BP2L2, ZNF891, ZNF420, ZNF10, RPS8, CSTF1, AURKA, DTD2, DHDDS, CFAP54, SF3A3, THAP4, SACM1L,
MFF, HTRA2, FBXO48, ATG4B, APLF, GALM, CYCS, RPLP2, RPL37, MRM3, GLOD4, ANKRD13A, IFT70B, THTPA, NHLRC1, ZNF133, RPS7, WFDC3, GEMIN2, DNTTIP1, XRN2, TMEM242, SNX17, MRPL55, MNAT1,
GNAL, EIF2B4, BET1, H3C2, LZTR1, SPTLC1, GSK3A, DGAT1, ABCC6, ZFYVE1, FAM177A1, SLC25A21, DOHH, CCDC88A, TCHP, PKP4, TTC4, GGA2, THUMPD1, NTSR2, MRPS23, RPL13, SHF, NDUFAB1, CCT8,
TIMM22, MTBP, MRPL13
